Organism: Gallus gallus
Source: Gene Ontology annotations
Aspect: biological process
Evidence codes: IBA biological aspect of ancestor; IEA electronic annotation

Genes annotated directly (4):
- CALHM1 (calcium homeostasis modulator 1): involved in, IEA
- A0A8V0YAN8: involved in, IEA
- GNAT3 (G protein subunit alpha transducin 3): involved in, IBA
- TAS1R3 (taste 1 receptor member 3): involved in, IBA; IEA

GO term: sensory perception of sweet taste
The series of events required to receive a sweet taste stimulus, convert it to a molecular signal, and recognize and characterize the signal. This is a neurological process.
Identifier: GO:0050916
Synonyms: sweet taste perception
Parent terms: is a sensory perception of taste
Child terms with annotated genes: detection of chemical stimulus involved in sensory perception of sweet taste (1)
